IFT74 (Homo sapiens): relations recorded in curated interaction databases

IFT74 interacts with ABTB2 (BioGRID) [PMID 33961781]; AMOT (BioGRID) [PMID 34079125]; ANAPC2 (BioGRID) [PMID 34079125]; ANKRD55 (IntAct/BioGRID) [PMID 26186194, 28514442, 31620119, 33961781]; APEX1 (BioGRID) [PMID 28986522]; ARL13B (IntAct/BioGRID) [PMID 26186194, 28514442, 33961781]; BICD1 (BioGRID) [PMID 28718761]; BORCS6 (IntAct/BioGRID) [PMID 26186194, 28514442, 33961781, 34079125]; C9orf78 (BioGRID) [PMID 35241646]; CCDC196 (IntAct/BioGRID) [PMID 32296183]; CCDC28B (IntAct/BioGRID) [PMID 27173435]; CEP128 (IntAct/BioGRID) [PMID 26638075]; CEP135 (IntAct/BioGRID) [PMID 26638075, 34079125]; CEP162 (IntAct/BioGRID) [PMID 26638075]; CEP170 (IntAct/BioGRID) [PMID 26638075]; CEP63 (IntAct/BioGRID) [PMID 26638075]; CLUAP1 (BioGRID) [PMID 29615496]; CREB1 (IntAct/BioGRID) [PMID 28514442]; CT45A5 (BioGRID) [PMID 33961781]; DCTN1 (BioGRID) [PMID 34079125]; DCTN2 (BioGRID) [PMID 34079125]; DDX39A (BioGRID) [PMID 32393512]; DISC1 (IntAct/BioGRID) [PMID 31413325, 32296183]; DTNB (BioGRID) [PMID 33961781]; EGLN3 (BioGRID) [PMID 26972000].
IFT74 interacts with ELAVL1 (BioGRID) [PMID 19322201]; EZR (BioGRID) [PMID 34079125]; FBF1 (IntAct/BioGRID) [PMID 26638075]; FEZF1 (BioGRID) [PMID 33961781]; FGF8 (IntAct/BioGRID) [PMID 28514442, 33961781]; GLI1 (IntAct/BioGRID) [PMID 25609649]; GNPDA2 (BioGRID) [PMID 33961781]; GOLGA1 (BioGRID) [PMID 34079125]; H2BC21 (IntAct/BioGRID) [PMID 30021884]; HDAC1 (BioGRID) [PMID 34709266]; HGS (IntAct/BioGRID) [PMID 32296183]; HOOK1 (BioGRID) [PMID 28718761]; HSPA1A (BioGRID) [PMID 32687490]; HSPA1B (BioGRID) [PMID 32687490]; HSPA7 (BioGRID) [PMID 32687490]; IFT172 (IntAct/BioGRID) [PMID 27173435]; IFT20 (IntAct/BioGRID) [PMID 27173435]; IFT22 (IntAct/BioGRID) [PMID 27173435, 28514442, 33961781]; IFT25 (IntAct/BioGRID) [PMID 27173435, 35271311]; IFT27 (IntAct/BioGRID) [PMID 27173435, 33961781]; IFT46 (IntAct/BioGRID) [PMID 27173435, 28514442, 33961781]; IFT52 (IntAct/BioGRID) [PMID 27173435, 28514442, 33961781]; IFT56 (IntAct/BioGRID) [PMID 27173435, 35831314]; IFT57 (IntAct/BioGRID) [PMID 26186194, 27173435, 28514442, 33961781]; IFT70A (IntAct/BioGRID) [PMID 27173435, 28514442, 33961781].
IFT74 interacts with IFT70B (IntAct/BioGRID) [PMID 27173435, 28514442, 33961781, 35831314]; IFT80 (IntAct/BioGRID) [PMID 27173435]; IFT81 (IntAct/BioGRID) [PMID 26186194, 27173435, 28514442, 32296183, 33961781]; IFT88 (IntAct/BioGRID) [PMID 27173435]; INSYN1 (BioGRID) [PMID 33961781]; ITSN1 (IntAct) [PMID 35914814]; JPH4 (IntAct/BioGRID) [PMID 28514442, 33961781]; KATNIP (IntAct) [PMID 26714646]; KDM1A (BioGRID) [PMID 34079125, 34709266]; KIAA1328 (IntAct) [PMID 32296183]; KNSTRN (IntAct/BioGRID) [PMID 28514442, 33961781]; KRT18 (BioGRID) [PMID 34079125]; KRT19 (BioGRID) [PMID 34079125]; KRT8 (BioGRID) [PMID 34079125]; KXD1 (BioGRID) [PMID 33961781]; LCA5 (IntAct/BioGRID) [PMID 26638075]; LMBR1L (BioGRID) [PMID 31073040]; LRRFIP1 (IntAct/BioGRID) [PMID 28514442, 33961781]; MAPRE3 (BioGRID) [PMID 34079125]; MED4 (IntAct/BioGRID) [PMID 25281560]; MIB1 (BioGRID) [PMID 31462741]; NDC80 (BioGRID) [PMID 34079125]; NIN (BioGRID) [PMID 28718761]; NINL (IntAct/BioGRID) [PMID 26638075, 28718761]; NIT1 (BioGRID) [PMID 33961781].
IFT74 interacts with NPLOC4 (BioGRID) [PMID 26389662]; NUP43 (BioGRID) [PMID 26912792]; OBI1 (BioGRID) [PMID 29395067]; ODAD1 (BioGRID) [PMID 33961781]; ODAD3 (IntAct/BioGRID) [PMID 26186194, 28514442, 33961781]; ODF2 (IntAct/BioGRID) [PMID 26638075]; OFD1 (IntAct/BioGRID) [PMID 26638075]; ONECUT1 (BIND) [PMID 14988562]; PCM1 (IntAct/BioGRID) [PMID 26638075, 34079125]; PEX14 (BioGRID) [PMID 34079125]; PFN1 (BioGRID) [PMID 34079125]; PHF21A (BioGRID) [PMID 34709266]; PINK1 (BioGRID) [PMID 31300519]; PLCD3 (BioGRID) [PMID 33961781]; PLEKHA4 (BioGRID) [PMID 31091453]; PRKN (BioGRID) [PMID 35987950]; PRPH (BioGRID) [PMID 34079125]; PTK2 (BioGRID) [PMID 34079125]; PXN (BioGRID) [PMID 34079125]; RCOR1 (BioGRID) [PMID 34709266]; RECQL4 (BioGRID) [PMID 29229926]; RET (BioGRID) [PMID 26638075, 34079125]; RHPN1 (IntAct/BioGRID) [PMID 28514442, 33961781]; RPGRIP1 (IntAct/BioGRID) [PMID 26638075]; RPGRIP1L (IntAct/BioGRID) [PMID 26638075].
IFT74 interacts with SEPTIN10 (BioGRID) [PMID 34079125]; SEPTIN9 (BioGRID) [PMID 34079125]; SERPINB2 (IntAct/BioGRID) [PMID 28514442]; SIGLEC7 (IntAct/BioGRID) [PMID 28514442, 33961781]; SMARCE1 (IntAct/BioGRID) [PMID 32296183]; SNCA (BioGRID) [PMID 36634849]; SQSTM1 (BioGRID) [PMID 34079125]; SSX2IP (IntAct/BioGRID) [PMID 26638075]; SYCE1 (BioGRID) [PMID 33961781]; SYNE3 (BioGRID) [PMID 34079125]; TFPI2 (BioGRID) [PMID 33961781]; TJP2 (BioGRID) [PMID 34079125]; TPPP (BioGRID) [PMID 35831314]; TRAF3IP1 (IntAct/BioGRID) [PMID 27173435]; TRIM67 (BioGRID) [PMID 36215168]; TSPYL4 (IntAct/BioGRID) [PMID 28514442, 33961781]; TULP3 (BioGRID) [PMID 33187986]; TXLNA (IntAct/BioGRID) [PMID 28514442, 33961781]; UBXN10 (BioGRID) [PMID 26389662]; UFD1 (BioGRID) [PMID 26389662]; VASP (BioGRID) [PMID 34079125]; VCP (BioGRID) [PMID 26389662]; VIM (BioGRID) [PMID 34079125]; YWHAH (IntAct/BioGRID) [PMID 36931259]; ZC2HC1C (BioGRID) [PMID 33961781].
IFT74 interacts with ZC3HAV1 (BioGRID) [PMID 33961781]; ZUP1 (BioGRID) [PMID 29576527].
IFT74 is in a complex with CLUAP1 (IntAct) [PMID 14681455, 22118932, 23945166, 26498262, 26980730, 29272450]; IFT172 (IntAct/CORUM) [PMID 14681455, 22118932, 23945166, 26498262, 26980730, 29272450]; IFT20 (IntAct/CORUM) [PMID 14681455, 22118932, 23945166, 26498262, 26980730, 29272450]; IFT22 (IntAct/CORUM) [PMID 14681455, 22118932, 23945166, 26498262, 26980730, 29272450]; IFT25 (IntAct/CORUM) [PMID 14681455, 22118932, 23945166, 26498262, 26980730, 29272450]; IFT27 (IntAct/CORUM) [PMID 14681455, 22118932, 23945166, 26498262, 26980730, 29272450]; IFT46 (IntAct/CORUM) [PMID 14681455, 22118932, 23945166, 26498262, 26980730, 29272450]; IFT52 (IntAct/CORUM) [PMID 14681455, 22118932, 23945166, 26498262, 26980730, 29272450]; IFT56 (IntAct/CORUM) [PMID 14681455, 22118932, 23945166, 26498262, 26980730, 29272450]; IFT57 (IntAct/CORUM) [PMID 14681455, 22118932, 23945166, 26498262, 26980730, 29272450]; IFT70B (IntAct/CORUM) [PMID 14681455, 22118932, 23945166, 26498262, 26980730, 29272450]; IFT80 (IntAct/CORUM) [PMID 14681455, 22118932, 23945166, 26498262, 26980730, 29272450]; IFT81 (IntAct/CORUM) [PMID 14681455, 22118932, 23945166, 26498262, 26980730, 29272450]; IFT88 (IntAct/CORUM) [PMID 14681455, 22118932, 23945166, 26498262, 26980730, 29272450]; TRAF3IP1 (IntAct/CORUM) [PMID 14681455, 22118932, 23945166, 26498262, 26980730, 29272450].